Organism: Homo sapiens
Source: Probes & Drugs

Targets (4):
- ADORA1 (adenosine A1 receptor): biochemical pActivity 7.15
- ADORA2A (adenosine A2a receptor): biochemical pActivity 7.02
- ADORA2B (adenosine A2b receptor): biochemical pActivity 6.16
- ADORA3 (adenosine A3 receptor): antagonist; biochemical pActivity 7.7; cellular pActivity 5.93

Compound: I-ABOPX
